Organism: Homo sapiens
Source: DisGeNET, all sources
Class: Neoplastic Process

Score below 0.1, mostly text-mined (14):
- MTOR (mechanistic target of rapamycin kinase)
- TSC1 (TSC complex subunit 1)
- TSC2 (TSC complex subunit 2)
- ANXA6 (annexin A6)
- ATRX (ATRX chromatin remodeler)
- CDK1 (cyclin dependent kinase 1)
- DCX (doublecortin)
- DPYSL3 (dihydropyrimidinase like 3)
- MYC (MYC proto-oncogene, bHLH transcription factor)
- SLC12A3 (solute carrier family 12 member 3)
- NKX2-1 (NK2 homeobox 1)
- TP53 (tumor protein p53)
- TESC (tescalcin)
- UBASH3B (ubiquitin associated and SH3 domain containing B)

Disease: Childhood Subependymal Giant Cell Astrocytoma
UMLS: C1832034
